# PMC11010261__F1

Organism: Homo sapiens
Source: Harmonizome dataset PFOCR Pathway Figure Associations 2024
Set type: pathway
Association: protein-pathway associations extracted from figures in published literature
Measurement: association by literature curation

YAP/TAZ‐TEAD signalling axis: A new therapeutic target in malignant pleural mesothelioma (Pathway Figure Optical Character Recognition, )

Genes (16):
- SRC (SRC proto-oncogene, non-receptor tyrosine kinase)
- RHO (rhodopsin)
- ILK (integrin linked kinase)
- NF2 (NF2, moesin-ezrin-radixin like (MERLIN) tumor suppressor)
- LATS2 (large tumor suppressor kinase 2)
- LATS1 (large tumor suppressor kinase 1)
- SAV1 (salvador family WW domain containing protein 1)
- MST1 (macrophage stimulating 1)
- DLG5 (discs large MAGUK scaffold protein 5)
- MOB1A (MOB kinase activator 1A)
- TEAD1 (TEA domain transcription factor 1)
- MOB1B (MOB kinase activator 1B)
- TEAD3 (TEA domain transcription factor 3)
- STRN4 (striatin 4)
- TEAD4 (TEA domain transcription factor 4)
- TEAD2 (TEA domain transcription factor 2)

Study: PMC11010261
Link: https://pfocr.wikipathways.org/figures/PMC11010261__F1.html
